Relations of Homo sapiens ATP1B1 in curated interaction databases, through Pathway Commons

ATP1B1 interacts with ACAA2 (BioGRID) [PMID 26344197]; ACAT1 (BioGRID) [PMID 26344197]; ACO2 (BioGRID) [PMID 26344197]; ADGRL3 (BioGRID) [PMID 33961781]; AGR2 (BioGRID) [PMID 30575818]; AGTR1 (IntAct/BioGRID) [PMID 28298427]; APP (IntAct) [PMID 32814053]; ATF2 (BIND) [PMID 15546613]; ATP12A (BioGRID) [PMID 33961781]; ATP1A1 (IntAct/BioGRID) [PMID 21228272, 25012180, 26344197, 30021884, 31732153, 33961781 and 2 more]; ATP1A3 (BioGRID) [PMID 33961781]; ATP2A2 (BioGRID) [PMID 26344197]; ATP4A (BioGRID) [PMID 17255364, 33961781]; ATP5MG (BioGRID) [PMID 26344197]; ATP5PB (BioGRID) [PMID 26344197]; ATP6V1E1 (BioGRID) [PMID 26344197]; BACE1 (BIND/HPRD) [PMID 15606899]; BARD1 (BioGRID) [PMID 22990118]; BRCA1 (BioGRID) [PMID 22990118]; CA9 (BioGRID) [PMID 28692057]; CANX (BioGRID) [PMID 26344197]; CCDC8 (BioGRID) [PMID 24711643]; CCNF (BioGRID) [PMID 36114006]; CD81 (IntAct) [PMID 32900848]; CD9 (IntAct) [PMID 26686862].
ATP1B1 interacts with CFTR (IntAct) [PMID 26618866, 36012204]; CISD2 (BioGRID) [PMID 33961781]; CIT (BioGRID) [PMID 31586073]; CLSTN1 (BioGRID) [PMID 33961781]; COX6B1 (BioGRID) [PMID 26344197]; CPT2 (BioGRID) [PMID 26344197]; CRIP2 (IntAct/BioGRID) [PMID 21900206]; CTSD (BioGRID) [PMID 26344197]; CYC1 (BioGRID) [PMID 26344197]; DDAH2 (IntAct/BioGRID) [PMID 21900206]; DLAT (BioGRID) [PMID 26344197]; DLD (BioGRID) [PMID 26344197]; DNAJC11 (BioGRID) [PMID 31536960]; E2F1 (BIND) [PMID 11799066, 11799067, 15706352, 15731768]; E2F2 (BIND) [PMID 15706352]; E2F3 (BIND) [PMID 15706352]; E2F4 (BIND) [PMID 11799066, 11799067, 15525513, 15706352, 15782160, 15861133]; EGFR (IntAct/BioGRID/HPRD) [PMID 16799092]; EGR2 (BIND) [PMID 11909874]; EGR3 (BIND) [PMID 11909874]; EIF4H (BioGRID) [PMID 26344197]; ELAVL1 (BioGRID) [PMID 19322201]; ESR1 (IntAct/BioGRID) [PMID 31527615]; EZH2 (IntAct/BioGRID) [PMID 21900206]; FOXM1 (BIND) [PMID 15654331].
ATP1B1 interacts with FUBP1 (BioGRID) [PMID 26344197]; FXYD1 (IntAct/BioGRID/HPRD) [PMID 14597563, 21228272]; FXYD2 (IntAct) [PMID 21228272]; FXYD4 (IntAct) [PMID 21228272]; FXYD7 (HPRD) [PMID 12093728]; GCH1 (BioGRID/HPRD) [PMID 16696853]; HADHA (BioGRID) [PMID 26344197]; HADHB (BioGRID) [PMID 26344197]; HAVCR1 (BioGRID) [PMID 29742433]; HDLBP (BioGRID) [PMID 36244648]; HLA-C (BioGRID) [PMID 33961781]; HLA-DRA (BioGRID) [PMID 20458337]; HLA-DRB1 (BioGRID) [PMID 20458337]; HLA-DRB3 (BioGRID) [PMID 20458337]; HLA-DRB4 (BioGRID) [PMID 20458337]; HLA-DRB5 (BioGRID) [PMID 20458337]; HNRNPA2B1 (BioGRID) [PMID 26344197]; HNRNPA3 (BioGRID) [PMID 26344197]; HNRNPH1 (BioGRID) [PMID 26760575]; HSD17B10 (BioGRID) [PMID 26344197]; HSD17B12 (BioGRID) [PMID 26344197]; HSPA5 (BioGRID) [PMID 33961781]; HTR2B (IntAct/BioGRID) [PMID 28298427]; IGSF3 (BioGRID) [PMID 33961781]; ILVBL (BioGRID) [PMID 26344197].
ATP1B1 interacts with JARID2 (BIND) [PMID 15542826]; JUN (BIND) [PMID 15546613]; KDM5A (BIND) [PMID 15949438]; KIAA0319L (BioGRID) [PMID 33961781]; KIRREL3 (IntAct) [PMID 25902260]; KMT2B (IntAct/BioGRID) [PMID 21900206]; LGALS9 (BioGRID) [PMID 31995728]; LMAN1 (BioGRID) [PMID 26344197]; LRIF1 (BioGRID/HPRD) [PMID 16169070]; MAPT (IntAct) [PMID 35063084]; MBD1 (BIND) [PMID 14633992]; MECP2 (BIND) [PMID 14633992]; MED6 (BIND) [PMID 15808511]; MLC1 (IntAct) [PMID 22328087]; MRPS35 (BioGRID) [PMID 26344197]; MTCH1 (BioGRID) [PMID 26344197]; MTCH2 (BioGRID) [PMID 26344197]; NDRG1 (BioGRID) [PMID 33961781]; NDRG2 (BioGRID) [PMID 21771789]; NDRG3 (BioGRID) [PMID 33961781]; NDUFA12 (BioGRID) [PMID 26344197]; NDUFA2 (BioGRID) [PMID 26344197]; NDUFS1 (BioGRID) [PMID 26344197]; NDUFS3 (BioGRID) [PMID 26344197]; NDUFV1 (BioGRID) [PMID 26344197].
ATP1B1 interacts with NEDD4L (BioGRID) [PMID 19664597]; NIPSNAP2 (BioGRID) [PMID 31536960]; NPC1 (BioGRID) [PMID 33144569]; NR3C1 (IntAct) [PMID 20195357]; NTRK1 (BioGRID) [PMID 25921289]; OGT (BioGRID) [PMID 32994395]; OMA1 (BioGRID) [PMID 33961781]; P2RY6 (IntAct/BioGRID) [PMID 30833792]; PANX1 (BioGRID) [PMID 33961781]; PARP1 (BIND) [PMID 15808511]; PAXIP1 (BioGRID) [PMID 22990118]; PDCD5 (BioGRID) [PMID 25603536]; PDHA1 (BioGRID) [PMID 26344197]; PHB1 (BioGRID) [PMID 27025967]; PLEKHA4 (BioGRID) [PMID 31091453]; PMAIP1 (BioGRID) [PMID 32913203]; POLR2A (BIND) [PMID 15899964]; PRKN (BioGRID) [PMID 35256949, 35509820]; PRNP (IntAct/BioGRID) [PMID 29791485]; PSMD6 (BioGRID) [PMID 26344197]; PSME1 (IntAct/BioGRID) [PMID 21900206]; RAB1A (BioGRID) [PMID 26344197]; RAB1B (BioGRID) [PMID 26344197]; RAC1 (BioGRID) [PMID 31871319]; RAC2 (BioGRID) [PMID 31871319].
ATP1B1 interacts with RAF1 (BioGRID) [PMID 36244648]; RB1 (BIND) [PMID 15949438]; RBL2 (BIND) [PMID 15525513, 15861133]; RHOB (BioGRID) [PMID 31871319]; RHOBTB1 (BIND) [PMID 15949438]; RHOC (BioGRID) [PMID 31871319]; RHOF (BioGRID) [PMID 31871319]; RHOJ (BioGRID) [PMID 31871319]; RIF1 (IntAct) [PMID 16169070]; RNF4 (BioGRID) [PMID 29180619]; RPL26 (BioGRID) [PMID 26344197]; RPS19 (BioGRID) [PMID 26344197]; RTN4 (BioGRID) [PMID 26344197, 33961781]; S100A9 (IntAct) [PMID 28152021]; SC5D (BioGRID) [PMID 33961781]; SDHA (BioGRID) [PMID 26344197]; SGCB (BioGRID) [PMID 33961781]; SLC15A3 (IntAct/BioGRID) [PMID 30833792]; SLC4A1 (IntAct) [PMID 25012180]; SLITRK5 (BioGRID) [PMID 33961781]; SMAD2 (IntAct) [PMID 20195357]; SMARCA4 (BIND) [PMID 15780937]; SNAP25 (IntAct) [PMID 30610939]; SPPL2B (BioGRID) [PMID 33961781]; STX4 (BioGRID) [PMID 33961781].
ATP1B1 interacts with TAF1 (BIND) [PMID 15899964, 15988478]; TARDBP (BioGRID) [PMID 29715546]; TEX101 (IntAct/BioGRID) [PMID 30097533]; TGOLN2 (BioGRID) [PMID 35696571]; THRA (BIND) [PMID 15808511]; TM9SF1 (BioGRID) [PMID 33961781]; TM9SF2 (BioGRID) [PMID 33961781]; TM9SF3 (BioGRID) [PMID 33961781]; TMEM259 (BioGRID) [PMID 33961781]; TMEM67 (BioGRID) [PMID 33961781]; TMPRSS11B (BioGRID) [PMID 34709727]; TOMM40 (BioGRID) [PMID 26344197]; TRAF3 (BioGRID) [PMID 34011520]; TRAF6 (BioGRID) [PMID 34011520]; TRIM14 (BioGRID) [PMID 29053956]; TRIM25 (BioGRID) [PMID 29117863]; TRIM67 (BioGRID) [PMID 36215168]; TRMT2A (IntAct/BioGRID) [PMID 21900206]; TSC22D2 (BioGRID) [PMID 27337956]; TSPAN6 (BioGRID) [PMID 33961781]; TUBB1 (BioGRID) [PMID 33961781]; TUBB8 (BioGRID) [PMID 33961781]; TXNDC15 (BioGRID) [PMID 33961781]; UNC93B1 (IntAct/BioGRID) [PMID 30833792]; UQCRB (BioGRID) [PMID 26344197].
ATP1B1 interacts with UQCRFS1 (BioGRID) [PMID 26344197]; UQCRQ (BioGRID) [PMID 26344197]; USP4 (BioGRID) [PMID 23022198]; VDAC1 (BioGRID) [PMID 26344197, 31536960]; VIRMA (BioGRID) [PMID 29507755]; WFS1 (IntAct) [PMID 17947299]; ZBTB33 (BIND) [PMID 15543138]; ZRANB1 (BioGRID) [PMID 35944360].
ATP1B1 is in a complex with AQP4 (CORUM) [PMID 22328087]; ATP1A1 (IntAct) [PMID 14681455, 18075585, 19542013, 21228272, 25772291, 35803952 and 1 more]; FXYD1 (IntAct) [PMID 14681455, 18075585, 19542013, 21228272, 25772291, 36926029]; FXYD2 (IntAct) [PMID 14681455, 18075585, 19542013, 21228272, 25772291, 35803952 and 1 more]; FXYD3 (IntAct) [PMID 14681455, 18075585, 19542013, 25772291]; FXYD4 (IntAct) [PMID 14681455, 18075585, 19542013, 21228272, 25772291, 36926029]; FXYD5 (IntAct) [PMID 14681455, 18075585, 19542013, 21228272, 25772291, 36926029]; FXYD6 (IntAct) [PMID 14681455, 18075585, 19542013, 21228272, 25772291, 36926029]; FXYD7 (IntAct) [PMID 14681455, 18075585, 19542013, 21228272, 25772291, 36926029]; HEPACAM (CORUM) [PMID 22328087]; KCNJ10 (CORUM) [PMID 22328087]; MLC1 (CORUM) [PMID 22328087]; SNTG1 (CORUM) [PMID 22328087]; TRPV4 (CORUM) [PMID 22328087].